Organism: Schizosaccharomyces pombe
Source: Gene Ontology annotations
Aspect: molecular function
Evidence codes: IBA biological aspect of ancestor; IDA direct assay

Genes annotated directly (3):
- cps1: enables, IBA
- sxa2: enables, IDA (has input map2) PMID:8736868; IDA PMID:8861202; IDA (has input map2; occurs in H minus) PMID:8879048; IDA (has input map2) PMID:9191272
- tre1 (Transferrin receptor-like protease Tre1): enables, IBA

Further genes annotated to more specific terms (3):
cpy1 kex1 miy1

GO term: carboxypeptidase activity
Catalysis of the hydrolysis of a single C-terminal amino acid residue from a polypeptide chain.
Identifier: GO:0004180
Parent terms: is a exopeptidase activity
Child terms with annotated genes: metallocarboxypeptidase activity (1); serine-type carboxypeptidase activity (3); cysteine-type carboxypeptidase activity (1)
